Compounds and their targets, Probes & Drugs
Organism: Homo sapiens

CGP 47656: GABBR1 (agonist; biochemical pActivity 4.9); GABBR2 (biochemical pActivity 7.05)
CGP44532: GABBR1 (agonist; biochemical pActivity 6.82); GABBR2 (agonist; biochemical pActivity 6.82); GABRR1 (cellular pActivity 5.27)
ARBACLOFEN PLACARBIL: GABBR1 (agonist; drug target); GABBR2 (agonist; drug target); GABRG3 (agonist)
SGS-742: GABBR1 (antagonist; biochemical pActivity 5.6; cellular pActivity 4.42; drug target); GABBR2 (antagonist; biochemical pActivity 5.6; cellular pActivity 4.42; drug target); GABRR1 (cellular pActivity 4.21)
CGP 64213: GABBR1 (antagonist; biochemical pActivity 8.6); GABBR2 (antagonist; biochemical pActivity 9.0)
CGP 71872: GABBR1 (antagonist; biochemical pActivity 9.0); GABBR2 (antagonist; biochemical pActivity 9.0)
CGP 56999A: GABBR1 (antagonist; biochemical pActivity 9.15)
(3-Amino-propyl)-hexyl-phosphinic acid: GABBR1 (biochemical pActivity 4.7); GABBR2 (biochemical pActivity 6.0)
PD178016: GABBR1 (biochemical pActivity 4.73); GABBR2 (biochemical pActivity 4.73)
BETA-BENZOFURAN-2-YL-GABA: GABBR1 (biochemical pActivity 4.75); GABBR2 (biochemical pActivity 4.75)
PD182045: GABBR1 (biochemical pActivity 5.01); GABBR2 (biochemical pActivity 5.01)
PD178303: GABBR1 (biochemical pActivity 5.13); GABBR2 (biochemical pActivity 5.13)
BETA-5-METHOXYBENZOFURAN-2-YL-GABA: GABBR1 (biochemical pActivity 5.25); GABBR2 (biochemical pActivity 5.25)
PD182041: GABBR1 (biochemical pActivity 5.73); GABBR2 (biochemical pActivity 5.73)
CGP-36216: GABBR1 (biochemical pActivity 5.87); GABBR2 (biochemical pActivity 5.87)
PD182042: GABBR1 (biochemical pActivity 5.87); GABBR2 (biochemical pActivity 5.87)
PD093687: GABBR1 (biochemical pActivity 5.98); GABBR2 (biochemical pActivity 5.98)
PD182039: GABBR1 (biochemical pActivity 6.1); GABBR2 (biochemical pActivity 6.1)
BHF-177: GABBR1 (biochemical pActivity 6.12); GABBR2 (biochemical pActivity 6.12)
PD076050: GABBR1 (biochemical pActivity 6.21); GABBR2 (biochemical pActivity 6.21)
CGP-35582: GABBR1 (biochemical pActivity 6.78); GABBR2 (biochemical pActivity 6.78)
Posovolone: GABBR1 (biochemical pActivity 7.12)
CGP-34938: GABBR1 (biochemical pActivity 7.54); GABBR2 (biochemical pActivity 7.54)
(E)-GABAB receptor antagonist 1: GABBR1 (cellular pActivity 4.42); GABBR2 (cellular pActivity 4.42)
PROGABIDE: GABRA1 (agonist); GABBR1 (agonist); GABBR2 (agonist)
PD158378: GABRA1 (biochemical pActivity 4.0); GABRB2 (biochemical pActivity 4.0); GABRG2 (biochemical pActivity 4.0)
PD055451: GABRA1 (biochemical pActivity 4.4); GABRB2 (biochemical pActivity 4.4); GABRG2 (biochemical pActivity 4.4)
PD218920: GABRA1 (biochemical pActivity 4.8); GABRB2 (biochemical pActivity 4.8); GABRG2 (biochemical pActivity 4.8)
MALOTILATE: GABRA1 (biochemical pActivity 4.82); PDE4D (biochemical pActivity 5.38); ADRA1A (cellular pActivity 4.55)
TP-004: GABRA1 (biochemical pActivity 5.34); SLC6A3 (biochemical pActivity 5.78); METAP2 (biochemical pActivity 8.15; cellular pActivity 7.82)
PD218266: GABRA1 (biochemical pActivity 5.5); GABRB2 (biochemical pActivity 5.5); GABRG2 (biochemical pActivity 5.5)
PF-05105679: GABRA1 (biochemical pActivity 5.99); TRPM8 (antagonist, modulator; biochemical pActivity 6.99; cellular pActivity 6.86)
Alogabat: GABRA1 (biochemical pActivity 7.58)
Imidazenil: GABRA1 (biochemical pActivity 9.0)
CGS 20625: GABRA1 (biochemical pActivity 9.82); GABRA4 (biochemical pActivity 7.38)
PD187333: GABRA1 (cellular pActivity 5.93); GABRB2 (cellular pActivity 5.93); GABRG2 (cellular pActivity 5.93)
PD181842: GABRA1 (cellular pActivity 7.11); GABRB2 (cellular pActivity 7.11); GABRG2 (cellular pActivity 7.11)
PD187025: GABRA1 (cellular pActivity 7.5); GABRB2 (cellular pActivity 7.5); GABRG2 (cellular pActivity 7.5)
EVT 201: GABRA1 (modulator); GABRG3 (modulator)
INDIPLON: GABRA1 (positive allosteric modulator, agonist, allosteric modulator; biochemical pActivity 8.83; drug target)
